Structure: ABala
Species: Caenorhabditis elegans
Database: WormBase anatomy annotations
Description: embryonic cell
Identifier: WBbt:0006707
Parent terms: is a embryonic cell

Genes expressed here (16):
- plp-1 (Transcriptional activator plp-1): WBPaper00032400
- wee-1.1 (Membrane-associated tyrosine- and threonine-specific cdc2-inhibitory kinase wee-1.1): WBPaper00003510; WBPaper00045713
- sdz-36 (SKN-1 Dependent Zygotic transcript): WBPaper00024645
- hcp-3 (Histone H3-like centromeric protein hcp-3): uncertain, WBPaper00005281
- glp-1 (glp-1/Notch intracellular domain): WBPaper00001941
- cnd-1 (Neurogenic differentiation factor 1): uncertain, WBPaper00004409
- ceh-13 (Homeobox protein ceh-13): WBPaper00005094
- sdz-33 (F-box associated domain-containing protein sdz-33): WBPaper00024645
- inx-3 (Innexin-3): WBPaper00005835
- scc-1 (Sister chromatid cohesion protein 1): WBPaper00005937
- sdz-4 (F-box domain-containing protein): WBPaper00024645
- sun-1 (Sun domain-containing protein 1): WBPaper00006526
- mes-3 (Polycomb protein mes-3): WBPaper00005019
- nhr-2 (Nuclear hormone receptor family member nhr-2): WBPaper00002779
- mrg-1 (Mortality factor related protein 1): WBPaper00028985
- lag-2 (Protein lag-2): WBPaper00002635
